Disease: osteogenesis imperfecta type 4
Species: Mus musculus
Database: Rat Genome Database disease ontology annotations
Description: An osteogenesis imperfecta that is characterized by bone fragility and normal sclerae and has material basis in dominantly inherited mutations in the COL1A1 gene on chromosome 17q21.33 or the COL1A2 gene on chromosome 7q21.3.
Identifier: DOID:0110340
Synonyms: OI4; OI, type IV; osteogenesis imperfecta type IV; osteogenesis imperfecta with normal sclera; osteogenesis imperfecta with normal sclerae
Parent terms: is a autosomal dominant disease; is a osteogenesis imperfecta
Evidence codes: IAGP association of genotype and phenotype; ISO sequence orthology

Genes annotated directly (2):
- Col1a1 (collagen, type I, alpha 1): IAGP from MouseDO; ISO from OMIM; ISO from ClinVar PMID:10417276
- Col1a2 (collagen, type I, alpha 2): ISO from OMIM; ISO from ClinVar PMID:12362985
